# positive regulation of cilium assembly

Organism: Gallus gallus
Source: Gene Ontology annotations
Aspect: biological process
Evidence codes: IBA biological aspect of ancestor; IEA electronic annotation; ISS sequence or structural similarity

Any process that activates or increases the frequency, rate or extent of the formation of a cilium.

Genes annotated directly (4):
- KCTD17 (potassium channel tetramerization domain containing 17): involved in, IBA; IEA
- RABL3 (RAB, member of RAS oncogene family like 3): involved in, IEA; ISS
- TAPT1 (transmembrane anterior posterior transformation 1): involved in, IBA; IEA; ISS
- A0A3Q2UD49: involved in, IBA

Genes annotated directly: involved in, IEA (11):
- CCDC88A (coiled-coil domain containing 88A)
- IFT88 (intraflagellar transport 88)
- MNS1 (meiosis specific nuclear structural 1)
- IFT20 (intraflagellar transport 20)
- CROCC (ciliary rootlet coiled-coil, rootletin)
- RBX1 (ring-box 1)
- RAB11FIP3 (RAB11 family interacting protein 3)
- CUL3 (cullin 3)
- CCP110 (centriolar coiled-coil protein 110)
- KCTD10 (potassium channel tetramerization domain containing 10)
- A0A8V0YN14

Further genes annotated to more specific terms (5):
- CEP135 (centrosomal protein 135)
- SEPTIN7 (septin 7)
- SEPTIN9 (septin 9)
- WRAP73 (WD repeat containing, antisense to TP73)
- ZMYND10 (zinc finger MYND-type containing 10)

Identifier: GO:0045724
Synonyms: up regulation of cilium assembly; up-regulation of cilium assembly; upregulation of cilium assembly
Parent terms: is a positive regulation of plasma membrane bounded cell projection assembly; is a regulation of cilium assembly; is a positive regulation of organelle assembly
Regulates: positively regulates cilium assembly
Child terms with annotated genes: positive regulation of non-motile cilium assembly (4); positive regulation of motile cilium assembly (1)
